# hsa-miR-605

Organism: Homo sapiens
Source: miRecords validated targets

Validated targets (1):
- SEC24D (SEC24 homolog D, COPII component): PMID 19336450
